Set: Neonatal progeroid syndrome
Species: Homo sapiens
Database: Enrichr library Rare Diseases AutoRIF Gene Lists
Set type: genes associated with a disease
Resource: https://amp.pharm.mssm.edu/geneshot/

Genes (22):
CAVIN1 ERCC8 POLR3B POLR3A IGF1R ZMPSTE24 MTOR LPIN1 IGF1 SPP1 FBN1 NPS BSCL2 LMNA POLR1C FURIN AGPAT2 LMNB2 CAV1 SLC25A24 CD34 PPARG
